Organism: Danio rerio
Source: Alliance of Genome Resources disease annotations
Evidence codes: IEA electronic annotation

Associated genes (1):
- slitrk2 (SLIT and NTRK-like family, member 2): implicated via orthology, IEA based on SLITRK2 (Hsa), Slitrk2 (Mmu)

Disease: non-syndromic X-linked intellectual developmental disorder 111
A non-syndromic X-linked intellectual disability characterized by different degrees of impaired intellectual development associated with motor, speech and behavioral impairments that has material basis in hemizygous or heterozygous mutation in the SLITRK2 gene on chromosome Xq27.
Identifier: DOID:0060929
Synonyms: SLITRK2-RELATED CONDITION; XLID111; X-Linked Intellectual Developmental Disorder 111
Parent terms: is a non-syndromic X-linked intellectual disability
